Organism: Homo sapiens
Source: Harmonizome dataset NURSA Protein-Protein Interactions
Set type: interacting protein
Association: protein-protein associations by co-occurrence of proteins in complexes recovered using IP-MS
Measurement: protein complex by immuno-precipitation followed by mass spectrometry

Genes (4):
- ATF7IP (activating transcription factor 7 interacting protein)
- ARL14EP (ARF like GTPase 14 effector protein)
- MYO1B (myosin IB)
- CUTC (cutC copper transporter)

Gene list: SETDB1
SET domain, bifurcated 1. This gene encodes a histone methyltransferase which regulates histone methylation, gene silencing, and transcriptional repression. This gene has been identified as a target for treatment in Huntington Disease, given that gene silencing and transcription dysfunction likely play a role in the disease pathogenesis. Alternatively spliced transcript variants of this gene have been described.[provided by RefSeq, Jun 2011] (NCBI Entrez Gene Database, 9869)
Link: http://www.ncbi.nlm.nih.gov/gene/9869
